Organism: Drosophila melanogaster
Source: FlyEnrichr library GO Biological Process 2018
Set type: genes annotated to a Gene Ontology biological process

Genes (9):
- upd1 (unpaired 1)
- Mgtor (Megator)
- Xport-A (exit protein of rhodopsin and TRP A)
- Sec16 (Secretory 16)
- Abl (Abl tyrosine kinase)
- p53 (p53)
- Nup154 (Nucleoporin 154kD)
- Ttd14 (TRPL translocation defect 14)
- Sar1 (Secretion-associated Ras-related 1)

Gene list: positive regulation of intracellular protein transport (GO:0090316)
